PPP1R14B
Homo sapiens, Harmonizome dataset Pathway Commons Protein-Protein Interactions

protein phosphatase 1, regulatory (inhibitor) subunit 14B.  (NCBI Entrez Gene Database, 26472)

Link: http://www.ncbi.nlm.nih.gov/gene/26472
Set type: interacting protein
Association: protein-protein associations from low-throughput or high-throughput protein-protein interaction data
Measurement: association by data aggregation

Genes (9):
CAND1, IGBP1, ILK, NUBP2, PPP1CC, PRKCA, PRKCD, ROCK2, UBC
